Phenotype: curved septum
Species: Schizosaccharomyces pombe
Database: PomBase single-locus phenotype annotations
Description: A cell phenotype observed in the vegetative growth phase of the life cycle in which a cell forms a septum that is curved.
Identifier: FYPO:0003203
Synonyms: curved septum during vegetative growth
Parent terms: is a abnormal septum morphology during vegetative growth

Genes whose perturbation gives this phenotype (4):
- ync13 (Munc family exocytic/endocytic regulator Ync13): ync13delta (deletion, microscopy) PMID:41144523
- pkd2 (plasma membrane TRP-like calcium ion channel Pkd2): pkd2+ (wild_type, Knockdown, microscopy) PMID:31116668
- mid1 (anillin-related medial ring protein Mid1): mid1delta (deletion, microscopy) PMID:22918954
- bgs4 (cell wall and secondary septum 1,6 branched 1,3-beta-glucan synthase catalytic subunit Bgs4): bgs4+ (wild_type, Knockdown, microscopy) PMID:24165938
